Organism: Homo sapiens
Source: Enrichr library Virus-Host PPI P-HIPSTer 2020
Set type: human proteins that interact, or are predicted to interact, with a virus or viral protein
Resource: http://phipster.org/

Genes (19):
YWHAQ SRC YWHAZ RB1 ITGA4 SMAD3 RBL1 FN1 STAT1 YWHAB STAT3 CD8A BRCA1 YWHAE VCAM1 YWHAH YWHAG LILRB1 GRB2

Set: Heartland virus full_polyprotein 1..1076
